Gene set: SULFORAPHANE
Species: Homo sapiens
Database: Harmonizome dataset DGIdb Drug Targets 2026
Link: https://dgidb.org/results?searchType=drug&searchTerms=SULFORAPHANE
Set type: drug
Association: protein-drug associations by data aggregation and curation
Measurement: association by data aggregation

Genes (7):
- GCLM (glutamate-cysteine ligase modifier subunit)
- NQO1 (NAD(P)H quinone dehydrogenase 1)
- GSTM1 (glutathione S-transferase mu 1)
- GSTP1 (glutathione S-transferase pi 1)
- BAX (BCL2 associated X, apoptosis regulator)
- PIK3CG (phosphatidylinositol-4,5-bisphosphate 3-kinase catalytic subunit gamma)
- NFE2L2 (NFE2 like bZIP transcription factor 2)
